microRNA set: glucosamine biosynthetic process (GO:0006042)
Species: Mus musculus
Database: miEAA, GO Annotations indirect mature

microRNAs (24):
- mmu-miR-1195
- mmu-miR-466b-5p
- mmu-miR-669e-5p
- mmu-miR-1905
- mmu-miR-3082-5p
- mmu-miR-126a-5p
- mmu-miR-139-5p
- mmu-miR-466c-5p
- mmu-miR-10b-5p
- mmu-miR-466p-5p
- mmu-miR-466a-5p
- mmu-miR-466i-5p
- mmu-miR-466o-5p
- mmu-miR-466k
- mmu-miR-706
- mmu-miR-466e-5p
- mmu-miR-3089-5p
- mmu-miR-466d-5p
- mmu-miR-1187
- mmu-miR-466l-5p
- mmu-miR-431-5p
- mmu-miR-339-5p
- mmu-miR-804
- mmu-miR-10a-5p
